Organism: Xenopus laevis
Source: Gene Ontology annotations
Aspect: molecular function
Evidence codes: IEA electronic annotation; ISS sequence or structural similarity

Genes annotated directly (3):
- atg4a.L: enables, IEA; ISS
- atg4c.S: enables, IEA; ISS
- atg4d.L: enables, IEA; ISS

Genes annotated directly: enables, IEA (74):
capn3.L, ctsb.S, ctsz.L, senp7.L, atg4b.S, capn9.S, senp1.L, capn5.S, capn13.L, casp2.L, capn8.4.L, casp3.2.L, ctso.L, casp3.2.S, ctsh.L, capn13.S, ctsc.S, capn8.L, casp6.L, senp3.S, ctsk.L, casp10.L, atg4a.S, tinagl1.S, senp8.L,
capn7.L, tinagl1.L, capn15.S, capn12.L, capn2.L, XB5812047.L, casp10.S, senp6.S, senp3.L, ctsc.L, atg4c.L, casp7.S, atg4d.S, capn11.S, senp8.S, senp5.S, cflar.L, ctsf.L, XB5844015.L, capn8.5.L, casp1.L, capn1.L, capn5.L, casp9.S, cflar.S,
capn15.L, usp43.L, ctsk.S, capn2.S, ctsb.L, casp8.L, senp1.S, ctss.2l.S, ctss.S, capn10l.L, atg4b.L, casp1.S, senp5.L, capn11.L, capn8.2.L, ctsz.S, capn8.3.L, capn9.L, usp31.S, ctsl.L, casp7.L, ctss.L, usp31.L, ctsv.L

Further genes annotated to more specific terms (129):
- adgb.L (androglobin L homeolog)
- alg13.L (ALG13 UDP-N-acetylglucosaminyltransferase subunit L homeolog)
- atxn3.L (ataxin 3 L homeolog)
- atxn3.S (ataxin 3 S homeolog)
- bap1.L (BRCA1 associated deubiquitinase 1 L homeolog)
- bap1.S (BRCA1 associated deubiquitinase 1 S homeolog)
- blmh.L (bleomycin hydrolase L homeolog)
- blmh.S (bleomycin hydrolase S homeolog)
- brcc3.L (BRCA1/BRCA2-containing complex subunit 3 L homeolog)
- capn6.L (calpain 6 L homeolog)
- cyld.L (CYLD lysine 63 deubiquitinase L homeolog)
- desi2.L (desumoylating isopeptidase 2 L homeolog)
- desi2.S (desumoylating isopeptidase 2 S homeolog)
- espl1.S (extra spindle pole bodies like 1, separase S homeolog)
- ggh.2.L (gamma-glutamyl hydrolase (conjugase, folylpolygammaglutamyl hydrolase) gene 2 L homeolog)
- ggh.L (gamma-glutamyl hydrolase (conjugase, folylpolygammaglutamyl hydrolase) L homeolog)
- josd1.L (Josephin domain containing 1 L homeolog)
- josd1.S (Josephin domain containing 1 S homeolog)
- josd2.L (Josephin domain containing 2 L homeolog)
- lgmn.L (legumain L homeolog)
- lgmn.S (legumain S homeolog)
- malt1.L (MALT1 paracaspase L homeolog)
- malt1.S (MALT1 paracaspase S homeolog)
- mindy1.L (MINDY lysine 48 deubiquitinase 1 L homeolog)
- mindy2.L (to MINDY lysine 48 deubiquitinase 2 L homeolog)
- mindy2.S (to MINDY lysine 48 deubiquitinase 2 S homeolog)
- mindy3.S (MINDY lysine 48 deubiquitinase 3 S homeolog)
- mindy4.L (MINDY lysine 48 deubiquitinase 4 L homeolog)
- otub1.L (OTU deubiquitinase, ubiquitin aldehyde binding 1 L homeolog)
- otub1.S (OTU deubiquitinase, ubiquitin aldehyde binding 1 S homeolog)
- otub2.S (OTU deubiquitinase, ubiquitin aldehyde binding 2 S homeolog)
- otud1.L (OTU deubiquitinase 1 L homeolog)
- otud3.L (OTU deubiquitinase 3 L homeolog)
- otud4.S (OTU deubiquitinase 4 S homeolog)
- otud5.L (OTU deubiquitinase 5 L homeolog)
- otud5.S (OTU deubiquitinase 5 S homeolog)
- otud6b.L (OTU deubiquitinase 6B L homeolog)
- otud6b.S (OTU deubiquitinase 6B S homeolog)
- otud7a.L (OTU deubiquitinase 7A L homeolog)
- otud7a.S (OTU deubiquitinase 7A S homeolog)
- otud7b.L (OTU deubiquitinase 7B L homeolog)
- otud7b.S (OTU deubiquitinase 7B S homeolog)
- otulin.S (OTU deubiquitinase with linear linkage specificity S homeolog)
- pgpep1.S (pyroglutamyl-peptidase I S homeolog)
- pigk.S (phosphatidylinositol glycan anchor biosynthesis class K S homeolog)
- scrn1.L (secernin 1 L homeolog)
- scrn2.S (secernin 2 S homeolog)
- scrn3.L (secernin 3 L homeolog)
- tnfaip3.S (TNF alpha induced protein 3 S homeolog)
- trhde.L (thyrotropin releasing hormone degrading enzyme L homeolog)
- trhde.S (thyrotropin releasing hormone degrading enzyme S homeolog)
- uchl1.L (ubiquitin C-terminal hydrolase L1 L homeolog)
- uchl1.S (ubiquitin C-terminal hydrolase L1 S homeolog)
- uchl3.L (ubiquitin C-terminal hydrolase L3 L homeolog)
- uchl3.S (ubiquitin C-terminal hydrolase L3 S homeolog)
- uchl5.L (ubiquitin C-terminal hydrolase L5 L homeolog)
- uchl5.S (ubiquitin C-terminal hydrolase L5 S homeolog)
- ufsp2.L
- usp1.L
- usp1.S
- usp10.L
- usp10.S
- usp12.L
- usp12.S
- usp12b.S
- usp13.L
- usp13.S
- usp14.L
- usp14.S
- usp15.L
- usp15.S
- usp16.L
- usp16.S
- usp18.L
- usp19.S
- usp2.L
- usp2.S
- usp20.L
- usp21.S
- usp22.L
- usp22.S
- usp24.L
- usp24.S
- usp25.L
- usp28.L
- usp3.L
- usp3.S
- usp30.L
- usp32.L
- usp32.S
- usp33.L
- usp33.S
- usp34.L
- usp34.S
- usp36.S
- usp37.L
- usp37.S
- usp38.L
- usp38.S
- usp39.L
- usp39.S
- usp4.L
- usp4.S
- usp40.L
- usp42.L
- usp44.L
- usp44.S
- usp45.L
- usp47.L
- usp47.S
- usp48.L
- usp49.S
- usp5.L
- usp5.S
- usp53.L
- usp53.S
- usp54.L
- usp7.L
- usp7.S
- usp8.L
- usp8.S
- usp9x.L
- usp9x.S
- vcpip1.L (valosin containing protein (p97)/p47 complex interacting protein 1 L homeolog)
- vcpip1.S (valosin containing protein (p97)/p47 complex interacting protein 1 S homeolog)
- yod1.L (YOD1 deubiquitinase L homeolog)
- zranb1.L (zinc finger RANBP2-type containing 1 L homeolog)
- zranb1.S (zinc finger RANBP2-type containing 1 S homeolog)
- zup1.S

GO term: cysteine-type peptidase activity
Catalysis of the hydrolysis of peptide bonds in a polypeptide chain by a mechanism in which the sulfhydryl group of a cysteine residue at the active center acts as a nucleophile.
Identifier: GO:0008234
Parent terms: is a peptidase activity
Child terms with annotated genes: cysteine-type endopeptidase activity (64); cysteine-type deubiquitinase activity (113); pyroglutamyl-peptidase activity (3); gamma-glutamyl-peptidase activity (2); cysteine-type exopeptidase activity (7); deUFMylase activity (1)
